# cell cycle progression in G1 phase: abnormal (linoleic acid hydroperoxide)

Organism: Saccharomyces cerevisiae S288C
Source: Saccharomyces Genome Database phenotype annotations

Genes whose perturbation gives this phenotype (1):
- OCA1 (putative tyrosine protein phosphatase OCA1): null, classical genetics, defective in the linoleic acid hydroperoxide (LoaOOH)-induced G1 delay observed in wt cells; budding PMID:11408586; null, classical genetics, reduction in the linoleic acid hydroperoxide (LoaOOH)-induced G1 delay that is observed in wt cells PMID:12912987

Parent terms: is a cell cycle progression in G1 phase: abnormal
